# PMC10042888-41467 2023 37211 MOESM5 ESM.xlsx-5 Tumor vsPT Up DAPs-Gene

Organism: Homo sapiens
Source: Enrichr library Rummagene signatures
Set type: gene sets mined from supplementary tables of open-access papers
Resource: https://rummagene.com/

Labelled up (931):
CDC20B, ERGIC1, NAMPT, TMEM248, TSPAN32, RHOU, IL4R, HROB, NDUFAF6, BNIP3L, C1QL1, FAM20C, VMA22, STK32B, SEMA4D, SHANK2, SGCD, TRPV4, NDFIP1, ZBTB38, TTC29, COX7C, OLIG1, PRSS36, UTP14A,
SPIRE1, CNOT8, IRX3, SERTAD2, INTS3, RETREG1, HK1, MTX1, VIM, ZNF704, GSE1, CCDC40, CNOT4, SERPINF2, APOLD1, ANK1, N4BP1, GSX2, LEPROTL1, SPAG4, EFNA5, POLR1G, CUX1, DDX11L8, TTC23,
PMEPA1, LRRC28, METTL27, BIN3, PPTC7, CAST, SRSF10, CNOT12, FMN1, CLDN4, SEMA5B, MRPS18A, EIF2S3, SSBP4, ABCG1, CXADR, ARHGAP26, DYNC2I1, EML2, MGLL, LAMA3, TRPM8, KRT8, TRIOBP, ATF7IP,
MT1X, TSN, CHD1, CSNK1D, CTR9, HJV, OBSCN, LMNA, ERCC4, TYMP, SIX2, CREB5, MYL6B, TPM1, UBC, GNB2, SHC1, SAP30BP, EIF4EBP1, MED15, CREBL2, TTC7A, TLN2, GPC1, P2RX7,
POFUT4, TNFAIP8, YBX3, DEGS1, TNIP1, PTPRF, BHLHE41, TICAM1, RTN4, SSH2, DIAPH1, SIM1, GTF3C6, ZNF722, EMP1, CXCL1, BACE2, NFE2L1, COQ8B, STK11, CFL1, CARTPT, IL1RAP, TPI1, SYNPO,
PPP1R3C, CCL2, DAB2IP, RAB26, WDR55, ITGBL1, IL4I1, TNFRSF1A, HINT1, GNAI3, EGLN2, TMEM91, SLC6A3, IL1R2, SMYD2, DUSP23, AMPD3, SRP9, OCA2, CSNK1A1, IGFBP4, CCL28, H3-5, ZNF366, PLOD2,
SFTPD, JAG1, GYG1, GPX4, CITED4, SH3BP4, GPSM2, VDAC1, TACC2, CD81, MRPL33, POLR3B, CTDSP1, OPRM1, ABHD12, PMAIP1, FGD4, SHISA9, FBXW11, LRRFIP1, SLC2A4, PFKFB3, ARF3, TMUB1, GDF15,
DUSP6, MYH9, PRKY, DMRTB1, CAVIN1, TPPP, PERP, OTULIN, VSIR, NETO2, TM9SF4, MYOCOS, CDCA3, AHNAK, EIF2S3B, RHOQ, ENO2, PSD4, TFEB, TRAPPC12, KCNIP1, CDCA7L, TNFRSF19, SLFN13, ZNF775,
RUNX1, ICAM1, ANXA4, H2BC13, KHDRBS3, PAX2, PKDCC, ITPR2, RARRES2, PTMA, GPIHBP1, SALL1, PRKAG2, DUSP1, HUS1, MTCL3, ACTN1, DDIT4, NRN1L, CNGB1, TSPAN4, TXNIP, GOLM1, GSG1, CLASP1,
MAPKAPK2, YWHAZ, ZBTB7B, BEST3, MACROH2A1, GTF2IRD1, PTPN1, ACP6, MAP3K6, RAPGEF4, HMMR, TRIM55, TGFA, ZNF608, ARHGEF16, SLC1A4, S100A4, RND3, EFR3A, TANC1, BBC3, PPARGC1A, RPUSD4, SLC28A1, CTNND1,
RAPSN, SUCLG1, PDLIM1, DOCK11, GSTO2, ANXA2, KIAA1671, CSDE1, RRAD, SLC12A7, TRIM3, TMCC2, DDX12P, BCAN, PTPN12, POU3F3, SLC45A1, ARHGEF37, MTCL2, JADE2, FOLR1, HK2, TRAF2, ETS1, S100A11,
SLC12A2, ADAMTS2, DNAJB12, TRADD, TRIM23, EDC4, UBE2D2, ABTB2, KCNMA1, SLC2A1, HDAC7, SBNO2, DELE1, BCL9L, KCNQ1, RASEF, UQCRHL, ERRFI1, LRP5, AGTR1, RIF1, AHNAK2, TMEM232, COL23A1, H2AC8,
ADSS1, HCFC1R1, SLCO3A1, ALOX5, ATP2B4, SLC12A4, S100A10, SORL1, CCND3, PRSS16, S100A2, SP8, RBM43, PHLDB2, METTL2A, LBR, CIC, FLNA, GADD45A, EGFR, MUC1, SLC2A3, HSPB8, PPCDC, ARHGEF10L,
CDK18, PLEC, IL36R, SLC35F2, ARHGAP12, NFIC, PDIA5, CNKSR3, VEGFA, UTP14C, P3H4, CAV2, CUEDC1, HIP1, SNX10, NIPA1, SIPA1, TYK2, MN1, EVA1C, JAK1, DNAJB6, SPATA13, MDH2, COXFA4L2,
RIT1, MORC4, LBHD2, GRHL2, MAT2B, DNASE2, ISOC2, CMIP, PPL, TOP1MT, SYS1, BTBD16, FAM107B, CYP2J2, SNX19, B4GALT5, ACTB, MIF, RHOG, ZNF735, ANKRD33B, NENF, OGDH, TNFSF9, LOX,
ATF7IP2, CCL20, MEF2A, ORAI3, TBC1D8, CAV1, MARCHF2, SLC16A2, SERINC5, NEMP1, CPEB2, SLC50A1, IGF1R, ZMYND8, BARX2, MPZL1, BCAR1, CDSN, DDX11, MYO10, IRF1, HSF4, HIPK2, ZNF506, MET,
PIM1, PPFIA4, SLC7A1, TMEM140, ACOXL, MAFK, ADM, MUC3B, PBX4, PLCB1, VAMP4, UBE2H, FCMR, SLC22A5, INSL3, ORAI2, TNS4, APBB1IP, KRT78, KLHL36, SMYD4, PLEKHA2, KRT80, TSPAN9, DNM2,
NEFL, EIF1, DHX37, GAS2L1, DDX6, NR4A2, PHYKPL, IFNGR2, STX1A, RNF227, ETF1, HEG1, DDX10, H6PD, TMEM178B, LGALSL, KRT32, ACSM2A, FMNL2, PPIP5K2, SFI1, PIK3R1, AICDA, UPP1, FAM174A,
MGAT3, STOML1, RAP2B, MKLN1, BIRC3, METTL2B, MVP, PHLDA1, MATCAP1, UQCRH, EHD2, BAK1, CXXC5, MICAL3, ATP9A, TRIM56, NUP62, CABLES1, IGFBP3, H3-3A, FHIT, ABCC1, CERS4, ALDH1A2, SIRPA,
CRELD2, DPP9, RXRA, TLE1, CHD9, LRRC25, EPHX3, PPP1R37, LPCAT1, CYP3A5, DERL1, SCARB1, SLC37A3, TMC8, LTBP1, SLFN11, NSFL1C, MGRN1, LITAF, FOXP2, TSC22D3, MGAT1, CASZ1, NR3C1, POP5,
DOC2A, PHKA2, RAB40C, NMT1, HAVCR1, ATOH8, SPG7, CCT5, ALDH8A1, HOOK2, ZC3HAV1L, DHRS3, VTCN1, DNAJB1, CBX5, TMEM265, EDN2, RASSF4, PCDHGC3, NFE2L3, TMPRSS13, UBXN6, ACSM2B, FOXS1, SP1,
RIPOR1, SASH1, SERPING1, SPC24, ZNF486, TP53INP2, JAK3, HARS2, EPS8L1, MUC3A, HLX, FBXL16, LMX1A, RARA, ATP8B3, CRISPLD2, PLXNA4, DNMT1, TMEM243, NIBAN2, SLC45A4, SRCIN1, MYOF, ZFHX3, SPAAR,
CXCL2, SDK1, LTBP4, PDLIM4, LOXL2, HDGF, ANGPTL4, MLXIPL, KAT8, GAPDH, FAH, ABR, ADAMTS3, AP1G2, ENKUR, MYADM, MX1, NOD2, OSBPL5, THRAP3, ZFAT, CST3, SPINK13, CLEC16A, MICALL1,
SLC38A1, NAV2, FUS, CFAP418, KIF20A, MAP1LC3B, SMAD3, CRTAC1, MTREX, PELO, GAS6, TNK2, ADAT2, PGGHG, MYL10, PRKN, PARD3, DNAJA2, KCNK9, OAS3, CFAP90, NRN1, JPH3, HPCAL1, SEMA3C,
TMEM176B, BCO1, TNS3, ASPHD1, MAFF, DAGLA, NIBAN1, ARID3A, SNX33, NNMT, PRKX, CLK4, CASP8, ACSS1, VCAN, TMEM209, ALDOC, TOB1, DNAJC5B, TRIM47, GPX3, GALNT10, ARHGAP42, CXCR4, PKM,
SLC2A14, ADCY10, N4BP3, PMVK, IRF2BP2, DIXDC1, FA2H, TMEM171, IRX5, FOXJ2, MXI1, DENND3, TMCO4, CDC42EP4, CIART, TTYH3, ADRM1, PXDC1, CAVIN3, GARS1, ATP11A, ARHGEF19, MAP3K8, ASB7, SETD7,
ABCC3, GIT2, FBXO17, ARHGAP22, FABP6, TFCP2L1, RGS14, BAIAP2, NCAM1, PLCH1, KCNJ1, PHPT1, AK6, VAC14, ZNF395, GAL3ST1, IL23A, PLEKHG6, GNA13, MT2A, NEDD4L, TIMP1, CIT, NFAT5, ANXA2P2,
SOCS3, CSF1, KLF2, TP73, CD63, SIPA1L3, EHD1, SLCO4A1, THG1L, IPO7, LRP8, PHRF1, SLC16A3, CDC7, EFHC1, MMRN2, PCSK1, SSPN, ACAP1, LRRC75A, TK2, CD24, SH3TC1, LTBP3, TAF7,
SHMT2, LAMA5, KMT2D, CCSER1, YWHAQ, LRP1, TUBA1B, DLG5, C1S, CLN3, ZC3H12A, SERPINH1, SEPTIN9, AHDC1, CD2BP2, MAD1L1, ARFRP1, AFF4, KLF11, BLOC1S1, DNAH9, COPS8, KSR1, FHOD3, CD9,
CYREN, PTPRE, MCM5, SCD, CTSD, CPNE8, EGLN3, SRI, GPRC5C, NOL3, RAB11FIP3, BICD1, PKP1, PID1, NXNL2, RCAN3, ZNF679, BCKDK, CRY2, SUN1, E2F7, CDH3, CDON, RFX2, PAG1,
PDE4D, SLC43A2, MTFP1, MB, CUBN, CAMTA1, CA9, LAPTM4A, TMCO6, OR1M1, FBXO32, LMTK3, PRPF31, PSMA1, ZNF880, PER1, BTG2, RGS12, ITGA3, SVIL, TUBB4A, BAHCC1, NTNG2, PHLDA3, AUTS2,
H2AC12, ST3GAL2, TMSB10, FXR1, GOLGA7B, CXCL3, PADI1, SFXN1, SMYD1, ADAMTS15, LIMA1, ZCWPW1, ARHGAP25, HS1BP3, DYRK1A, PPP1R3D, MARCKS, ULK1, SLC15A4, SQSTM1, GRIK4, SPIDR, KAZN, FAAP20, RASAL1,
NFIA, RNF220, MAP1LC3B2, LHFPL7, SEMA4B, CLINT1, GATM, ADAMTS10, CA12, TCP11L2, COL4A2, TMEM161B, TRIB1, TINAGL1, ST3GAL5, E2F8, TOMM20, ARRDC2, EEPD1, SH3TC2, MACC1, ITPR3, CSNK2A3, RNASE2, MAZ,
AXIN1, PCDH1, SPAG17, DEPP1, FRMD4A, ZBP1, RNF187, NDRG1, CES4A, INSR, RNASE3, CP, NCOR2, SERPINE1, NR4A1, BACH2, BIN1, KLF7, STN1, CCSAP, DYNC1LI2, ELF3, AOC1, PLEKHG4, PPP1R15A,
RARS1, KIAA1217, AOAH, TRIB3, STK40, AGPAT2, TGM2, ZNF3, PAX8, ABLIM3, RNF215, SYBU, KIF3C, FKBP5, EDN1, DGKD, MVK, KDM7A, FOSL2, SHH, ABCC8, CCR6, SEC61G, OTOS, NDE1,
RAD51AP1, PARD6B, SLC35D4, NEURL1B, BCOR, MAPK9, DNAH5, ZNF628, CD74, AGO2, CORO6, SULT2B1, AFAP1, TPD52, MPV17, PYHIN1, SPAG9, TEX44, MNDA, MAGI2, TCF7L2, DAP, SKA3, JPT2, ALDH2,
PFKL, FNDC3B, TNS1, SH3GL1, OBI1, ADNP, H2AC4, STC2, SCO2, MX2, FAM174B, RIOX2, RASA3, DYNLRB1, PFKP, NUPR1, EXT1, SMNDC1, KCNK3, TRAPPC11, ETS2, ANKRD13B, MGST3, PYM1, CSNK2A1,
CUL4B, IER3, VASN, FOXK1, TAGLN2, SULF2

Study: PMC10042888
